Compound: TG-100572
Species: Homo sapiens
Database: Probes & Drugs

Targets (33):
- EPHB3 (EPH receptor B3): biochemical pActivity 8.7
- PRKD2 (protein kinase D2): biochemical pActivity 8.52
- EPHA4 (EPH receptor A4): biochemical pActivity 8.7
- TYK2 (tyrosine kinase 2): biochemical pActivity 9.15
- EPHB2 (EPH receptor B2): biochemical pActivity 8.7
- ABL2 (ABL proto-oncogene 2, non-receptor tyrosine kinase): biochemical pActivity 9.0
- BRAF (B-Raf proto-oncogene, serine/threonine kinase): biochemical pActivity 8.52
- LCK (LCK proto-oncogene, Src family tyrosine kinase): biochemical pActivity 8.64
- BMPR2 (bone morphogenetic protein receptor type 2): biochemical pActivity 8.52
- CIT (citron rho-interacting serine/threonine kinase): biochemical pActivity 8.52
- SIK2 (salt inducible kinase 2): biochemical pActivity 8.7
- EPHA5 (EPH receptor A5): biochemical pActivity 9.4
- RET (ret proto-oncogene): biochemical pActivity 9.0
- KDR (kinase insert domain receptor): biochemical pActivity 8.66
- EPHA2 (EPH receptor A2): biochemical pActivity 9.0
- BCR (BCR activator of RhoGEF and GTPase): biochemical pActivity 9.0
- FRK (fyn related Src family tyrosine kinase): biochemical pActivity 9.0
- PRKD3 (protein kinase D3): biochemical pActivity 8.52
- EPHB6 (EPH receptor B6): biochemical pActivity 9.22
- DDR1 (discoidin domain receptor tyrosine kinase 1): biochemical pActivity 8.52
- RIPK3 (receptor interacting serine/threonine kinase 3): biochemical pActivity 8.52
- RIPK2 (receptor interacting serine/threonine kinase 2): biochemical pActivity 9.05
- NLK (nemo like kinase): biochemical pActivity 8.52
- DDR2 (discoidin domain receptor tyrosine kinase 2): biochemical pActivity 8.4
- ACVR1B (activin A receptor type 1B): biochemical pActivity 9.0
- PDGFRB (platelet derived growth factor receptor beta): biochemical pActivity 8.96
- GAK (cyclin G associated kinase): biochemical pActivity 8.7
- TGFBR1 (transforming growth factor beta receptor 1): biochemical pActivity 8.7
- SRC (SRC proto-oncogene, non-receptor tyrosine kinase): biochemical pActivity 8.8
- ABL1 (ABL proto-oncogene 1, non-receptor tyrosine kinase): biochemical pActivity 8.7
- YES1 (YES proto-oncogene 1, Src family tyrosine kinase): biochemical pActivity 9.3
- EPHB4 (EPH receptor B4): biochemical pActivity 7.8
- SIK3 (SIK family kinase 3): biochemical pActivity 8.52
